microRNA set: regulation of mitotic cell cycle, embryonic (GO:0009794)
Species: Mus musculus
Database: miEAA, GO Annotations indirect mature

microRNAs (5):
mmu-miR-1192, mmu-miR-3067-5p, mmu-miR-3473c, mmu-miR-495-3p, mmu-miR-5125
